regulation of skeletal muscle fiber development
Homo sapiens, Harmonizome dataset GO Biological Process Annotations 2025

Any process that modulates the frequency, rate or extent of skeletal muscle fiber development. Muscle fibers are formed by the maturation of myotubes. They can be classed as slow, intermediate/fast or fast. (Gene Ontology, GO_0048742)

Link: http://amigo.geneontology.org/amigo/term/GO:0048742
Set type: biological process
Association: gene-biological process associations from curated gene annotations
Measurement: association by literature curation

Genes (8):
- FBXO22 (F-box protein 22)
- HDAC9 (histone deacetylase 9)
- LMOD3 (leiomodin 3)
- MYF5 (myogenic factor 5)
- MYF6 (myogenic factor 6)
- MYOD1 (myogenic differentiation 1)
- MYOG (myogenin)
- NACA (nascent polypeptide associated complex subunit alpha)
